Gene list: H3K4me2 H1-hESC hg19
Species: Homo sapiens
Database: Enrichr library ENCODE Histone Modifications 2015
Set type: genes marked by a histone modification in a cell type, from ChIP-seq
Resource: http://genome.ucsc.edu/ENCODE/downloads.html

Genes (2000):
VPS35, MIR1234, DROSHA, CST6, WBP11, HSPA7, SDHAF2, RAB30, HOMEZ, CTNNBIP1, SP110, KAT7, RAD9A, P4HA3, ALG8, ADISSP, MIR30A, PEX11B, ACY1, IFT22, TRPV4, POP4, YRDC, EWSAT1, MYBL1,
MRPL24, CNPY4, ST13, SPATC1L, PCYOX1, PLCE1, DRC1, RELB, SMIM19, POLH, UQCRC1, AUP1, SPIN2A, LOC400891, ZNF594, RASGRF2, RAB3IL1, ZCCHC17, EXOC3-AS1, CEND1, GSE1, RUNDC3B, TSPYL2, CDK11B, MPI,
RENBP, BAIAP2L2, PWP1, IRF2, ARVCF, MTG2, MIR4732, TSPAN2, RBM18, FSD1, MYO5A, ADD1, RIMKLA, TTLL7, WDR90, GRM6, EFEMP2, NGDN, PSMC4, PIGV, ATG2B, MPDU1, TSPAN33, AHI1-DT, ZBTB47,
MIR199B, COPB2, SLC38A10, CTXN2, CCT6A2P, TCP11L2, OAS1, LOC283143, DOCK2, NMT1, BABAM2, STK10, GBX1, LOC286189, SMCHD1, KCNA4, PIK3AP1, TMEM203, ZNF252P-AS1, BCKDHA, SMIM24, GOT1L1, PCBP1, MTFR1L, OPHN1,
SLIT2, CCDC107, INTS15, DUSP18, PSORS1C2, HS6ST3, WASHC2C, FBXO44, FLYWCH2, FAM149B1, MIF4GD, COA5, SWI5, FBXO4, RSPH4A, GET3, MEAK7, ZNF793, DIRAS2, SPIRE1, FEV, CYP7B1, ABAT, CLCN4, GOLT1A,
COA4, GJC3, ANKRD31, NRGN, WSCD1, ZNF432, MYOM2, MEA1, DNAJC24, PEX5L, ACO1, LOC100294362, AK7, ZDHHC5, VMP1, NRN1L, CPTP, BCRP2, TMEM50A, PTGIS, PLPP7, VAMP4, ZNF398, ZFP3, CDC37L1,
LOC100129361, FAM216A, KLHL5, XKR4, MAN2C1, SPP1, ANXA2P2, TBL3, PIGK, ZNF568, RIMS1, PGBD2, EIF3J, TIGD5, PXDNL, PDZK1, PPP1R13B, HGS, MTERF2, SNAI2, EEF1AKMT2, LOC100288524, SLC18A2, CDK11A, LOC100506939,
MIR4422, IL10RA, XKR7, GABRD, B4GALNT3, NDUFV3, TPD52, ZNF438, EPC2, STX1B, CNKSR1, ECD, AP5S1, ANKRD37, NSMCE2, TMEM230, SLC44A3, TMEM129, DHODH, PIAS3, LOC100506368, GLRA3, APLF, ZNF354C, HMGN2,
LYPD3, TOLLIP, ADAMTSL5, IFT52, CKLF, PLEK2, TRAPPC2B, PPP2R2B, RAMP1, CLEC1A, ETF1, DIAPH3, MRPL46, PORCN, MIR20A, MIR210HG, BCS1L, ANKIB1, USP4, NAA15, MZT1, ATOX1, MRPL55, UBXN2A, TMEM183A,
MPP1, PRMT2, ADORA1, SNRPD3, SNAI3, FRAT2, ISY1-RAB43, MYCBP, ZSCAN20, EIF3K, NDOR1, SLC25A14, FIBCD1, KIF9-AS1, CCDC15, CTDP1, TROAP, NPHS2, ZNF576, ICA1L, ACACA, ARHGEF28, WNT10A, KCNK12, SLC25A18,
NOTCH1, CNOT9, ZSCAN25, LPL, FOXRED1, REEP3, TPGS1, ZNF577, ZFP30, RPS6KA5, LOC100506994, TWSG1, OPTC, B4GALT6, LRTOMT, EDEM3, MRPS23, ANKH, ADAMTSL3, ALDH1A3, RAP1GAP, CHST4, CC2D2A, HELZ2, ZDHHC8,
CCDC81, LOC284798, CFAP46, RCE1, PAK6-AS1, PTGER3, LRRC57, LOC643770, ZBTB49, MIR548J, HBA1, C14orf119, MRPS12, ZFP69, CCDC137, RNF135, H2AC20, TAF3, OVCA2, SFXN3, SARM1, CNP, MRPS2, MT1F, CEP70,
HIP1, FLJ43390, ZNF783, CNOT6L, INSR, TEDC2, CCNF, RTN4RL1, APH1B, EML1, BRIX1, SNX29, STPG2, COPB1, SPAG9, CALCOCO1, ZNF202, SRSF11, EMC4, BEND5, PRSS27, MTIF2, WIPF2, TP53TG1, FMNL1,
NEO1, PCDHB14, BLVRA, CHRNB2, BCAS4, NMRK1, ZMYND10, ARL2, MRPS7, FLT3LG, KLC4, SAP30BP, RHOD, MTF1, SMIM26, MYRIP, MTIF3, VPS16, POSTN, HOXD13, ADGB, ALDOC, LOC389033, SLC19A3, MIR128-2,
SNTA1, KCNIP4, SNX16, LOC100134713, FBXO40, PACSIN1, TNFSF12, ZNF790, WDR31, DCAF12L2, NEBL, PHYHIPL, PCDHB15, CUL9, GLRA4, MBOAT2, FAM229B, ATAD3B, TMEM179, LOC100507589, RELL2, PLAT, TSR3, LOC100507194, DDX50,
ZNF514, MAP2K7, NFAM1, ANKRD9, KCTD19, ZIK1, WASHC2EP, MIR146A, ARHGAP5, ZFP41, KLHL31, FUCA2, ACOXL, PLBD2, IL10RB, CES1P1, OPLAH, PRKAA1, ARHGEF40, SLC35A5, ADAM17, MATN4, MFSD2B, ZNF260, POLDIP2,
PRKACB, LRRFIP1, PASK, MRPL12, LOC441242, CADM4, PCDHB11, SAV1, LINC01530, PCDHB3, TNFSF15, SPO11, KRABD3, MRTFB, DNAH7, HSPB9, APOM, LRRC3, RNF20, SCARA3, GPSM1, GLOD5, RRP7A, ITFG1, LOC100133991,
LYRM2, S100A13, PRKCD, TINCR, KLK7, PARP16, CNST, DGCR6L, IGHMBP2, RHCG, NUP188, PGCKA1, BATF2, CD2BP2, PSMA7, PCDHA10, CYB561D2, FABP7, TATDN1, CPSF3, FGF22, CHI3L1, LOC386758, RFC2, MRPL2,
WNT8A, SLC43A2, RNASEH1, HOPX, RBSN, DNAI2, SNORD26, WDR77, SLC26A8, MTFR1, ARMC7, DPYD, LOC257396, ARMC9, TBX4, DCTN5, CDH18, TNFRSF1B, ATP6V1D, LLGL1, CFAP74, NAALAD2, STRIP2, C3orf80, ZSCAN12,
NAA60, EDC3, MIR181B2, SYVN1, LOC100506844, SKAP1, NT5C1A, ZNG1C, AGBL4, SUMF2, LCN10, PGM2, PAAF1, PITX3, DPP9, ZNF717, CARMIL2, ALG14, C5orf22, ZNF804A, SMAD7, COMMD9, IFIT1, RAB3GAP2, IQSEC3,
MMP24, DELE1, SIGMAR1, PMEL, ZNF214, FLNA, MCM3AP, DAAM2, SEMA3B, LSM7, DNAJC19, ELAPOR2, F5, MRPS11, RASSF5, EFCAB7, TMPRSS11BNL, BIK, CMPK1, CTXN3, MAP1A, RHOBTB1, FBLL1, MSH3, SON,
PRICKLE2, HSPA4, ADCY6, GNG13, PIGA, FAM131C, LYRM7, BOP1, PRRG3, SNX17, ANXA4, ANKRD40, TBC1D2, PITPNB, UNC5CL, LOC100505933, IGSF9, FMO4, MTHFSD, TMEM198B, PPP1R42, PRR29, SNORA50C, MIR425, PLCD3,
DESI1, ZNHIT3, LOC387723, XPO5, AKAP5, ARSK, ATP5MK, SURF1, MST1R, SREK1IP1, B9D2, MAP3K14, KLHL18, TAF10, KRT72, DNAJC14, FUT9, DDX54, FANCD2, SLC30A1, THAP7, GSTO2, RCOR1, NRROS, LOC100507086,
UQCRQ, KCNQ1, FBN2, ITIH5, KRABD4, HOXA9, H4C3, HYI, ABLIM2, DMRT1, SCNM1, TMEM205, MFNG, ATP6V0C, CORO1A, PLEKHG3, MIPOL1, LOC100268168, THBD, APAF1, SBF2, LOC285375, RAB4B-EGLN2, AP1G2, ACSL1,
UHRF1, ATAD3A, LOC100128822, WDR73, GOLGA3, CIDEA, DNAJC12, NUDT18, SLC25A46, LOC100507156, RPSA, TRAPPC2L, IL23A, RALBP1, FRMPD4, LYRM1, SPNS1, ST8SIA2, RBBP4, C22orf23, NOP14-AS1, PPFIA3, HES2, SUSD3, LOC100506190,
ZNF677, ICAM5, ZNF566, BSN, LOC100288069, TAMALIN, THSD1P1, SSTR4, NYAP1, ZNF510, SPSB4, MEGF9, MKNK1, PCDH9, CMC1, IQSEC1, PEX11A, CTNS, ETV3, MXD4, NBPF1, LINC00261, COPG1, TAX1BP3, HDAC6,
GRIN3A, LOC389705, POLR3K, MACO1, MIR4479, MOGS, DDX19A, C15orf40, GPHA2, SMYD5, MED11, NBEAL1, DRD3, LOC646762, FYB2, ULBP2, AIFM1, DIPK1A, OXGR1, MIR4497, LOC400456, ZNF585B, RHOV, UPK1B, LOC401052,
GLB1L2, HTR7P1, FPGT-TNNI3K, LGI2, LOC100129387, DHDH, TRAPPC2, MACC1, TRIM2, SETDB2, GOLT1B, SMS, CHD5, NTS, RARS2, CYRIA, CAMK4, RIIAD1, ZNG1E, SOS2, HACL1, RASA4, CAMKMT, C1GALT1C1, RASSF4,
RGPD8, LOC283481, LCTL, RB1, AFG2A, CLIP1, TYMSOS, FAM114A2, TP53INP2, UTP25, CYB561, WNT9B, MTERF4, HERC3, COQ5, REM2, DNER, RLN2, MRPL49, TNS1, PYCR1, TMEM215, DNAL1, LRRC34, LOC645434,
SELENOI, ZZZ3, NMUR1, DEGS2, ST8SIA1, TTLL10, CLBA1, GPR153, MOB3A, IFI27L2, COL22A1, MIR155HG, GNA14, ANAPC13, ZFP69B, MARCHF11, TRPM8, SEPTIN6, ARL2-SNX15, CEP250, FSTL3, SURF2, HAUS7, VASH1, IBTK,
CDKN2AIP, PPP2R2C, LOC148413, PSMG1, PTPDC1, TMEM208, ATF6, SLC35E1, DUS4L, RPAP2, C3orf70, FAM91A1, SUV39H2, ADCY8, FLCN, PACS2, MRPS27, RNU11, CNTN5, LOC254128, MBNL1-AS1, SOSTDC1, IFT27, NGLY1, HP1BP3,
ARHGAP45, AFTPH, AMZ2P1, KAT2A, ULBP3, SERHL2, FBLN5, DNAI4, ERCC6, SERPINA12, GAS2L1, LINC00471, MVB12A, MTFR2, PTRH2, CYB561A3, TMEM176A, VEGFC, NDUFB9, SLC25A11, ENHO, KATNB1, LOC728613, GLYCTK, HS1BP3,
HYAL3, HMMR, SLC24A3, PKP1, TICAM1, EFCAB13, DAP, AP2A1, GTSE1, SLC25A42, LLGL2, SGCE, RMND5A, TXLNB, WDFY3, PPP2R5B, GJA5, ZNF622, EIF2B4, IFNLR1, EPSTI1, LOC84931, ANAPC2, HOXD9, TSNARE1,
DPYSL4, C12orf56, ZBTB2, BMS1P4, PSMA8, NDUFS3, MMAA, MIR100HG, JAK2, RPA1, UQCRC2, NEURL2, UGDH, TEN1-CDK3, ALDH5A1, SBSPON, CSGALNACT2, PHOSPHO2, INTS4P1, SPATA32, CT62, JAK3, LRRC36, ASTL, PLAAT1,
KCNA5, C8orf48, ABHD12B, THOC7, MAN1B1, MTRFR, DNAI3, HS3ST3B1, CNTNAP5, SLC38A12, RAB27A, R3HDM1, LINC00092, PCDHGB4, AKAP14, LOC100507266, CISH, GCOM1, HEATR5B, CFAP100, SLC6A3, RNLS, ITGB5, TMEM267, CPLX3,
F7, LOC100130987, VIL1, AP4E1, NYX, CKMT2, CAV1, KCTD21, SQOR, NFE2, CPNE2, PRRG4, DAD1, ALDH1A2, MIR3936HG, CCDC87, METAP1D, LOC728819, LNPEP, NCOR2, ELAVL3, ARL16, PLCD4, PHF2, PIGX,
CDRT15P3, CLRN1-AS1, CHRNB4, TTC29, CFAP44, WNT7B, POMT2, TTC23L, BST1, EPN1, RAET1L, NCSTN, PMM2, NRXN3, SCYL2, BMPER, PARK7, ZNF132, CMTM5, ELOB, ARHGEF37, CCDC121, ENPEP, PLAU, RER1,
ARL1, LAMA2, THBS4, NSUN3, GATC, LOC100287010, TEFM, QARS, VSIG2, PEX12, ANXA2, USE1, DKK4, TMEM9B, PRMT5, KLK13, SMARCC2, KCNK6, RPP25L, ATP2B2, GAS7, HOXB13, LSM3, LLPH, NACC1,
VPS50, ZNHIT1, RRM2, KCP, KCTD5, HMX1, APLNR, LOC643037, SPCS1, CARD8-AS1, GREB1L, NCOA7, PCDHGB2, EXOC3, PSMC3IP, ARMC6, SLC25A19, TMEM52, ZNF18, COX4I2, H2AC25, DGKI, PIP5K1B, CERCAM, ISY1,
SANBR, RHOQ, DTYMK, MIR4665, AADACL3, KCND1, UQCR10, LOC729852, TMCO4, AKAP7, SPRYD3, DNAAF9, SLC41A1, KCNJ2-AS1, RP1-177G6.2, RASA1, KL, PGLS, CAPS2, MGC16703, ARMC2, CA8, LETM1, ARHGAP18, KLHL26,
RSBN1L, TTC3, BTBD17, LRFN3, MZT2A, GPR83, ERICH6B, CEP162, TFB2M, BORCS7, SNX32, GYS1, RNF25, TTBK1, SNORA17A, CNTNAP4, ESYT1, REXO4, WASHC5, ZNF70, MATN2, PRSS35, TWIST2, CDC42BPB, TOP3A,
ZNF470, RBM7, COMMD3, GJB4, SMARCE1, IFT172, ZNF382, PMM1, SP2, SPPL2B, ABCF3, TRIM41, TENT5A, WNK4, PRPF4, PHOSPHO2-KLHL23, ZBTB8B, MIXL1, LBX1, DPY19L2, ZBTB26, TYK2, KNDC1, MED8, PPP2R3C,
VEGFD, PALB2, NT5DC2, SF3A1, PCDHA12, MIR3150B, ZNF585A, ASXL3, EPO, PPFIBP2, RDH13, WDR62, SMIM20, RGS7BP, ADGRG6, LOC100287036, ARHGDIG, RETSAT, C1QTNF6, HCK, FLJ35024, FKRP, ACHE, CHMP1A, SLC27A6,
FDXR, TM9SF1, ALKBH6, NTRK3, TINF2, LOC100127983, CCDC82, RIPPLY3, SLC35E2B, IZUMO1, ADAM30, UNC79, NME6, ATP2C2, NPM2, GNMT, MIR4645, NOTUM, SOWAHC, HAUS2, EFCAB10, NIPA1, DENND6B, LHFPL5, KPNB1,
ZSCAN22, PLA2G15, RSPRY1, PRSS22, GK, TIAM1, LOC442421, ARHGEF7, ASB1, RAET1K, ARHGAP10, ATP5MC2, RBCK1, SLC12A9, STK36, L2HGDH, NEURL1, LINS1, CENPK, TRMT61A, UBE2D4, SLC66A3, NLRP14, AIRE, ZNF527,
SFXN4, KBTBD11, NISCH, USHBP1, OLFML2B, BEND6, PRAC2, GNAQ, OXSM, TACC3, LOC100131320, CHRAC1, RAB2B, PAH, ZNF565, NOSIP, FAU, SLC38A4, GNRHR2, NAB1, UPK3B, ZDHHC16, LOC644172, HHIPL1, SLC26A2,
HMGCLL1, ARFIP1, PAFAH2, PIK3CA, IDH3B, EPB41L4A, ADPRM, BPGM, SNAI1, BDKRB2, FLT4, TACR3, RETREG1, BSDC1, KATNAL2, KCTD13, OGFOD3, AHI1, ACCS, CMC4, SUSD1, DMXL2, CHCHD5, GPR87, ANPEP,
FASN, KAT6A, EXOSC2, MTARC2, CAMK1, DNAH10, RPL26L1, IFT70B, HOXB9, PER3, SLC30A6, ZNF174, SNORD76, COQ9, GABRG3, RGS22, QRSL1, LOC100131289, ACAT2, SLC2A14, C1R, GGH, HDAC9, ZFC3H1, ERMARD,
B3GALT5-AS1, ERCC6L2-AS1, VAV2, EMC7, CWC15, ERAL1, WFDC1, FOXF1, ATG10, RAC2, DHRS1, GSTM4, LRRC32, FAH, CARINH, HYDIN, GFRA3, BMP8A, AP4B1, GLRA2, THEM6, TMEM272, DLX3, HOXB4, NDUFS1,
LOC100130855, LOC100271722, PANX2, SMIM43, PDCL3, SMYD2, DCUN1D3, FRMPD1, NACAD, CNFN, RIPOR2, CHCHD6, GATAD2A, NAALADL2, WFDC5, TBK1, LEPR, LAMB2, MIR3621, DPY19L2P2, HNRNPKP3, BBS4, RNASET2, HIGD2B, CFAP47,
ABCC4, GMEB2, RBFA, MYO6, CALR3, SNED1, TTK, C6orf52, CELSR3, NFATC3, NHLRC1, STARD8, CPVL, MKKS, DNAAF11, PCDHGB1, ENDOV, AADAT, FADS6, MMACHC, GABARAPL2, SCUBE3, CDKN2B, RXFP3, EFCC1,
LOC100505806, CSTF2, ZNF295-AS1, RCOR3, RWDD4, TEN1, SZT2, PRORSD1P, ITGA10, MIR4308, ZNF669, RAB22A, MCPH1, LRRC71, PHKA2, WNK3, EFHC2, YWHAH-AS1, TBCB, TNK2, RABL2B, ERC1, TBC1D9, SMC6, CTNND1,
SGSH, SCO1, SKP2, SERPINA5, POM121, TIMM10, PCIF1, CABP7, ABCG2, WDR54, GLIDR, GLMN, STX4, SH3PXD2A, GSS, ANKRD28, CKAP4, DNAJB4, GRAMD2A, CFAP251, WDR93, CER1, PDCD1, DYNLRB2, BEST1,
AMZ2, NEDD4, PROZ, COX5B, PYGO2, IFIH1, LDHD, CWH43, HOOK3, VWA3A, MARCHF6, SELENOO, MDGA2, PLA2R1, ZFAND2B, DCBLD1, DDX49, DAW1, RETREG3, MIER1, MITD1, CA5B, GUCY1A2, CAPZA1, ATP5ME,
RNF112, NEFH, CMPK2, FBXO38, SWT1, SIT1, C19orf12, TIRAP, ZNF271P, LY6S-AS1, CD248, CARNS1, FBXO3, CSNK1D, DHRS12, CCDC57, BPHL, PLCXD2, SEC14L5, DHX57, LOC730102, FOXQ1, AIFM3, MMP10, PPP1R12C,
GJD2, MEDAG, TSC2, POP1, NQO1, CNOT3, ZNF813, ERICH6, BASP1-AS1, CREBRF, TRPV6, NAA80, STAG3L4, ZNF763, EHHADH, LOC100271836, AURKA, C3orf62, TMEM82, AMN1, PHOSPHO1, THADA, TMEM185B, PRSS12, VDR,
ZSWIM2, FBXO45, SPTLC3, ZNF664-FAM101A, ZNF664, FBLIM1, C19orf81, CKLF-CMTM1, RPS25, RTTN, PREPL, APOC1P1, ZNF302, GNPTG, NPC2, GLIPR1L1, GPRASP3, GADL1, SHC4, RNASEH1-DT, LYRM4, GALNTL6, ANKK1, PPWD1, ITGA9, MED28,
WASHC3, SPIDR, CXCR4, TMEM87A, ADH5, SIRT2, EFS, GHDC, ZNF300, HMGN4, ALOX5, GFRA4, MMP19, IDH3A, ZNF142, DAPK2, LOC100287765, ZNF529, TMEM220, LRRC14, RIPK2, ALKAL1, PRXL2C, MROH8, PHB1,
TMEM234, CABCOCO1, SLC19A1, TCERG1L, TBL2, SNX14, IKZF3, ADRA2C, ZDHHC8BP, ACBD4, QPCTL, CEBPA, CSTF1, NR1H2, SPG21, CPAMD8, PBXIP1, GFUS, ZNF611, COPS4, CENATAC, SCRIB, DNHD1, PLOD1, SPDYA,
BIRC3, PC, LYAR, TMEM87B, FAM120A2P, PLXNB3, CDC42EP5, MYH2, SHE, DNAH6, SPATS1, TUBGCP6, SMYD4, RBM42, POLR2D, PKHD1L1, LOC440461, ZNF81, CELF6, ITGB3BP, PHRF1, AMIGO1, AZGP1P1, SMG7-AS1, WSCD2,
COXFA4L3, EIF3I, SNORA10, TMEM72-AS1, ANKRD16, PURG, NTSR2, ZNF561, BBS9, SFT2D1, C14orf93, MTCP1, ST7-AS1, CLYBL, TBX6, GUSBP5, ECT2L, COMMD10, SAP30, TIMM8B, ART5, THOC5, MCRS1, CCDC39, SLC25A53,
GJA3, NAA40, LRRC40, SEPTIN5, CITED1, AKR7A2, RNF144A, NIPAL4, DDX11, CENPH, SUGP2, C1orf87, BTBD10, KIF19, RPS21, EEF1B2, PCDH17, BICC1, DPH7, COL25A1, TMPPE, BCL9L, SLC4A11, R3HDM4, ISM2,
SHARPIN, MCM8, FBF1, PTCHD1, POLR1C, MIR184, LRRTM2, M1AP, UNC80, RNF181, FGF7, CUZD1, ZHX2, SUPT5H, NEUROD4, CCL2, DZANK1, TADA2A, PRICKLE1, LOC100131496, MYLK3, TIMM10B, INPP4B, NDUFAF2, MEF2B,
SLFN12L, PCGF1, SLC4A4, SLC16A13, PHF24, C16orf86, CFAP276, AFDN, BCAS3, HCFC2, PPDPF, KLHL32, HELQ, FBXO39, ZNF774, TNFAIP3, RAB6D, RBM23, ECSCR, PTGES, BLM, P2RY6, PLBD1, ZNF440, DEPDC5,
UBE2A, PDLIM3, PHACTR3, LOC338758, DYNLT5, BCL2L13, C1orf220, CDC14B, LOC100506660, RNU4ATAC, ANKS3, SSH1, SEMG1, ATG4B, ANKRA2, CYB561D1, PATL1, SBK2, ERCC1, GOLGA8B, DHRS4, FAM50B, THAP2, ZSWIM3, BPNT1,
LRG1, MCIDAS, CHRDL2, TRPC7, DBI, DENND1C, BORCS7-ASMT, OST4, MFAP4, CDC123, SH3KBP1, ICAM3, LOC96610, MRPL50, CIMAP3, C2CD4C, TPMT, FAF2, SPAG5, TBCC, AREL1, NUMBL, ZNF324B, ITPKC, TMED4,
GRHL1, AHCTF1, DDX51, ORAI2, SERP2, PTPN5, SIRT5, H2BC12, LINC01235, TRIM45, UBXN8, CDH9, CAMTA2, MRPL47, TSEN34, LOC100129427, TOM1L2, MED25, ZDHHC17, MAPK13, SIRAL1, SRRD, ROMO1, LPP-AS2, AK1,
ARFIP2, LINC01138, COMMD3-BMI1, RERG, LGI3, GPS1, RAD51AP2, TFB1M, GOT1, BSN-DT, LOC144486, SPIN3, FAIM2, KRT222, COG8, DOK7, ZNF420, PTPN18, MAD1L1, PNPLA7, LOC100128252, BTBD6, EIF3B, U2AF1L4, TMEM8B,
BANF2, IKZF5, MAPKAPK3, COL7A1, TNFSF12-TNFSF13, CTAGE7P, PISD, ATG2A, CSAD, CCDC178, TRIAP1, C11orf52, COA6, ZNF623, LOC148189, DCAF6, DNAJC17, MEAF6, IGSF22, MAP3K13, ZNF250, DHX35, PCDHB1, SST, PLCL2,
CDC26, SGPP2, UNC50, ABCF2, SFRP5, SHBG, HERPUD2, RSU1, RIT2, GLRA1, CHST6, NAT9, ATG9A, TTC38, CDH10, NSL1, APEX2, DHRS4L1, KCNB2, BCAS2, LOC100240735, SLC66A1LP, TLE5, CATSPER4, PSMD13,
ACADS, PWAR5, NECAP1, AMIGO2, RBM34, ZNF737, CRYZ, PLEKHA2, TCIM, COL14A1, SLC6A11, RSPH14, MIGA2, CRACR2A, SLC7A4, COBLL1, TUBB2A, SNORD54, RIMS2, POLR2F, TGM2, CYP2J2, VWA3B, LOC344967, PCP4,
DIS3L2, ESRRA, BCO1, ZNF875, SSH2, CEP83, FHOD1, MRTFA, AFG3L1P, FAM149A, COLQ, SMPD1, ANKRD39, SSNA1, HDAC11, DNAH8, CCDC28A, HORMAD2, PPP1R3G, FAM184B, SLC26A11, MYOF, MRE11, ZNF354B, CD63,
PRELID2, UBL5, SDHAP3, MARCKS, TMEM117, DEF8, SLC26A6, CDHR3, TTC13, SLC10A7, EPG5, CD300LG, ATP5PD, NCCRP1, PON1, ZNF547, SLC66A1, GARIN5A, LGR5, NEK2, SLC46A3, EFHB, P4HB, LGALSL, DNAJA3,
LOC154761, CFAP68, RASSF3, ALKBH4, ENTREP2, NOP9, SUPT6H, PDE1C, HLF, RAD21L1, CCDC83, RAPGEFL1, PMPCA, CELF3, MYL12A, TMEM128, PNO1, NOP16, RAMAC, SCT, TMEM183BP, ANGPTL1, RELA, ASPHD2, CEP41,
ANO7, MPPED1, GINM1, EPS8L1, NTSR1, ZNF528, TM6SF1, SESN3, MVB12B, PLOD3, LYSMD1, CEP57, ADAM5, KMT5A, ZBTB45, CCDC28B, CEP76, SPA17, RAB4B, HPS4, GSTZ1, LOC100132774, ABHD1, PEX13, KCNJ11,
SEC23A, ACAN, DAGLA, LCMT1, ECE1, VCF2, STT3A, SPEG, FN3K, CBX2, LOC255512, DTX3L, SPATA33, CUTC, FBXO17, FAM53A, CPSF4, CMYA5, RELL1, ZHX1-C8orf76, RPH3AL, CCDC174, MFSD6, RPP40, IKBKB,
HSD17B11, ZNF76, RPL7A, TMEM143, FPGT, CCDC63, GALNT5, MTCL1, IRF1, ROPN1L, MGAT4A, KIF9, C8orf33, DUSP14, ADCK2, ULK3, RIDA, RPIA, TEX26, NCMAP, ZNF573, RSPO4, ABCD2, RLN1, ZFYVE9,
DIMT1, MIR933, ALOX12, CPD, PODNL1, NDUFAF8, SLC5A5, DPY19L2P4, LOC219347, MFSD1, SUSD4, RCSD1, LINGO3, H6PD, NUF2, ZMYM5, NUCB2, BTF3L4, LRWD1, MCF2L2, CXCL1, TIMP1, FAHD2A, PDE8B, FHIP1B,
GPATCH11, KCNS1, AP3B1, LYPD5, PRLHR, GMPPB, LOC283683, PTER, POLR1H, TPR, ARAP2, MFAP3, SEMA5A, CCNA1, SRPRA, SPIN2B, CMSS1, SNRNP200, DRC11, ZNF324, SOWAHB, LOC100506874, NOL4, MYZAP, APCDD1L,
VSIR, WARS2, KBTBD4, PPOX, TMEM127, PCDHGA4, EXD3, LINC02870, PLEKHG5, NTHL1, SLC31A1, DNAAF3, TAS2R7, HS2ST1, ST8SIA5, TEX22, WDSUB1, ARSA, NME5, IPMK, GRPEL1, KCTD7, DYRK3, TSHR
